Organism: Arabidopsis thaliana
Source: Gene Ontology annotations
Aspect: molecular function
Evidence codes: IBA biological aspect of ancestor

Genes annotated directly (1):
- AT5G10910 (mraW methylase family protein): enables, IBA

GO term: rRNA (cytosine-N4-)-methyltransferase activity
Catalysis of the reaction: a cytidine in rRNA + S-adenosyl-L-methionine = an N(4)-methylcytidine in rRNA + H+ + S-adenosyl-L-homocysteine.
Identifier: GO:0071424
Parent terms: is a N-methyltransferase activity; is a rRNA (cytosine) methyltransferase activity
